Compounds and their targets, Probes & Drugs
Organism: Homo sapiens

Imidazol-1-yl-acetic acid: ALDH1A1 (biochemical pActivity 4.4); SLC6A11 (cellular pActivity 4.37)
PD063450: ALDH1A1 (biochemical pActivity 4.4); SMN1 (biochemical pActivity 5.45)
PD211282: ALDH1A1 (biochemical pActivity 4.4); TDP1 (biochemical pActivity 4.3)
WAY-298228: ALDH1A1 (biochemical pActivity 4.4); TGR (biochemical pActivity 4.3); AMPC (biochemical pActivity 4.7)
WAY-307256: ALDH1A1 (biochemical pActivity 4.4); TGR (biochemical pActivity 4.35)
PD120311: ALDH1A1 (biochemical pActivity 4.4); TGR (biochemical pActivity 4.35)
WAY-274028: ALDH1A1 (biochemical pActivity 4.4); TGR (biochemical pActivity 4.5)
WAY-298968: ALDH1A1 (biochemical pActivity 4.4); TGR (biochemical pActivity 4.5); AMPC (biochemical pActivity 4.5)
CITRAL: ALDH1A1 (biochemical pActivity 4.4); TRPV3 (activator); TRPV2 (inhibitor)
trans,trans-2,4-Decadienal: ALDH1A1 (biochemical pActivity 4.4); TSHR (biochemical pActivity 4.4); LEF (biochemical pActivity 4.6)
WAY-227649: ALDH1A1 (biochemical pActivity 4.4); TSHR (biochemical pActivity 4.6)
PD043017: ALDH1A1 (biochemical pActivity 4.4); TSHR (biochemical pActivity 4.6); MAPK1 (biochemical pActivity 4.8)
WAY-645428: ALDH1A1 (biochemical pActivity 4.4); TSHR (biochemical pActivity 4.6); NS1 (biochemical pActivity 6.0)
TRICHLOROACETIC ACID: ALDH1A1 (biochemical pActivity 4.4); TSHR (biochemical pActivity 4.9); TP53 (biochemical pActivity 8.2)
Hexadimethrine bromide: ALDH1A1 (biochemical pActivity 4.4); TSHR (biochemical pActivity 5.7)
BETADEX: ALDH1A1 (biochemical pActivity 4.4); TSHR (biochemical pActivity 7.8)
Trioctyl trimellitate: ALDH1A1 (biochemical pActivity 4.4); TSHR (biochemical pActivity 7.8); MAPK1 (biochemical pActivity 5.3)
PD086042: ALDH1A1 (biochemical pActivity 4.4); WDR5 (biochemical pActivity 5.85); HTT (biochemical pActivity 4.65)
HALAZONE: ALDH1A1 (biochemical pActivity 4.41); KMT2A (biochemical pActivity 4.9)
QUINOLINE: ALDH1A1 (biochemical pActivity 4.42)
PD231171: ALDH1A1 (biochemical pActivity 4.42)
DIHYDROMYRISTICIN: ALDH1A1 (biochemical pActivity 4.42); CYP3A4 (biochemical pActivity 5.1)
TEBUCONAZOLE: ALDH1A1 (biochemical pActivity 4.42); CYP3A4 (biochemical pActivity 6.3); CYP51 (biochemical pActivity 6.9)
PD228372: ALDH1A1 (biochemical pActivity 4.42); KDM4E (biochemical pActivity 4.85)
WAY-383704: ALDH1A1 (biochemical pActivity 4.42); MAPT (biochemical pActivity 5.15)
WAY-642541: ALDH1A1 (biochemical pActivity 4.42); NPSR1 (biochemical pActivity 5.0)
PD229096: ALDH1A1 (biochemical pActivity 4.42); RORC (biochemical pActivity 5.4); KDM4E (biochemical pActivity 4.4)
PD007454: ALDH1A1 (biochemical pActivity 4.45)
PD008106: ALDH1A1 (biochemical pActivity 4.45)
CYCLOHEXANONE: ALDH1A1 (biochemical pActivity 4.45)
PD020566: ALDH1A1 (biochemical pActivity 4.45)
ML006 Analog: ALDH1A1 (biochemical pActivity 4.45)
NEOHESPERIDIN DIHYDROCHALCONE: ALDH1A1 (biochemical pActivity 4.45)
WAY-629379: ALDH1A1 (biochemical pActivity 4.45)
WAY-380141: ALDH1A1 (biochemical pActivity 4.45)
WAY-301834: ALDH1A1 (biochemical pActivity 4.45)
WAY-311510: ALDH1A1 (biochemical pActivity 4.45)
PD150625: ALDH1A1 (biochemical pActivity 4.45)
PD226544: ALDH1A1 (biochemical pActivity 4.45)
PD230770: ALDH1A1 (biochemical pActivity 4.45)
